# HG-10-102-01

Organism: Homo sapiens
Source: Probes & Drugs

Targets (9):
- GAK (cyclin G associated kinase): inhibitor; biochemical pActivity 5.93
- MAPK9 (mitogen-activated protein kinase 9): inhibitor; biochemical pActivity 5.85
- LRRK2 (leucine rich repeat kinase 2): inhibitor; biochemical pActivity 7.91; cellular pActivity 7.28
- MKNK2 (MAPK interacting serine/threonine kinase 2): biochemical pActivity 6.22
- CSNK2A3 (casein kinase 2 alpha 3): inhibitor; biochemical pActivity 5.65
- JAK2 (Janus kinase 2): inhibitor; biochemical pActivity 5.49
- TTK (TTK protein kinase): inhibitor; biochemical pActivity 5.64
- CSNK2A1 (casein kinase 2 alpha 1): inhibitor; biochemical pActivity 5.65
- MAP3K9 (mitogen-activated protein kinase kinase kinase 9): biochemical pActivity 5.68
